Organism: Homo sapiens
Source: miEAA, miRBase Seed family mature

microRNAs (1):
hsa-miR-320e

microRNA set: AAGCUGG
